Disease: peroxisome biogenesis disorder 7B
Species: Homo sapiens
Database: Alliance of Genome Resources disease annotations
Description: A peroxisomal biogenesis disorder that is characterized by the overlapping phenotypes of neonatal adrenoleukodystrophy and infantile Refsum disease and that has material basis in homozygous or compound heterozygous mutation in the PEX26 gene on chromosome 22q11.21.
Identifier: DOID:0081436
Synonyms: PBD7B
Parent terms: is a autosomal recessive disease; is a peroxisomal biogenesis disorder
Evidence codes: IAGP association of genotype and phenotype

Associated genes (1):
- PEX26 (peroxisomal biogenesis factor 26): implicated, IAGP
